RGL4 (Homo sapiens): relations recorded in curated interaction databases

RGL4 interacts with DCX (IntAct/BioGRID) [PMID 28514442, 33961781]; HRAS (BioGRID/HPRD) [PMID 9154803, 12874025]; OCIAD1 (IntAct/BioGRID) [PMID 26186194, 28514442, 33961781]; RALA (BioGRID/HPRD) [PMID 12874025]; RALB (BioGRID/HPRD) [PMID 12874025]; RAP1A (BioGRID/HPRD) [PMID 12874025]; RNF123 (BioGRID) [PMID 29676528].